Organism: Homo sapiens
Source: Human Phenotype Ontology gene annotations

Genes with this phenotype in their diseases (3):
- BNIP1 (BCL2 interacting protein 1): spondyloepiphyseal dysplasia, Holling type (OMIM:621345, 2/2)
- FIG4 (FIG4 phosphoinositide 5-phosphatase): Yunis-Varon syndrome (OMIM:216340, 1/1)
- GSC (goosecoid homeobox): short stature-auditory canal atresia-mandibular hypoplasia-skeletal anomalies syndrome (OMIM:602471, 4/4)

Phenotype: Delayed ossification of pubic rami
Delayed maturation and calcification of the rami (branches) of the pubic bone.
Identifier: HP:0008785
Parent terms: is a Abnormal ossification of the pubic bone
